ZNF284 (zinc finger protein 284)
Homo sapiens, ChEA3 tissue library, lymphatic

Content: genes co-expressed with the factor in samples of this tissue

Co-expressed genes (300):
NONOP2, RP11-383F6.1, AL590762.11, OR52U1P, MGAT4EP, EBAG9P1, UPF3AP3, RP1-223H12.5, KRT8P34, RP11-30L15.4, AC010522.1, PSMD10P1, RP11-829H16.5, RP11-573M3.3, RBBP8P1, FAM221B, RP11-792A8.3, TUBB4BP2, AL132640.1, RP11-46H11.2, RPS20P15, AANAT, PPM1D, IGKV1D-16, AP000662.9,
RP4-673D20.5, RP11-491H9.4, AC016894.1, TBX4, RP11-417N10.5, RP5-1073F15.1, MKI67P1, ARFGEF2, HMGN1P36, RP11-109M19.4, KLF3P1, SDHDP2, AC006195.2, NDUFA8P1, RPL23AP35, CYP2B7P, RPL26P35, RP11-142L1.3, NECAP1, CH17-60O17.11, IGHVII-44-2D, RP11-883G10.1, RP11-378G13.2, AC062016.2, IFNA5,
CYCSP32, TRAJ17, MYL12BP2, PXT1, TRAJ30, EIF2S2P5, MTNR1B, RP11-300D11.3, MIPEPP1, RP11-544M22.3, AC011742.3, RPS17P5, CTB-10G5.1, PIWIL2, RP11-478C6.4, NUCLEOLINP1, RP11-96O20.4, PRMT8, BNIP3P27, RP11-807E13.2, POU5F1P6, GS1-124K5.10, RPS4XP14, ARHGAP19-SLIT1, MTND4P23,
CTBP2P6, SNRPGP4, RP11-212D19.5, AP001258.5, RP11-428L21.2, PTH2R, TRAJ4, LTV1P1, CCDC62, RP11-77K12.7, CTBP2P4, ENPP7P8, RPS3P2, RPL34P6, CTD-2623N2.3, RP3-391O22.3, RP11-684B2.3, AC013267.1, CHST10, RP11-114G11.3, CLN6, NDUFB8P2, RP11-428G5.7, UBE2CP2, ZNF519P4,
OR8S1, RP11-588L15.1, LHX4, STX8P1, RP11-708L7.9, FAM197Y6, PNLIPP1, SUN3, CYCSP55, ART1, GAPDHP62, RP3-342P20.2, PABPC1P3, RP1-27O5.3, CTC-512J12.7, PABPC1P1, RP11-718B12.5, CTD-2349B8.1, MTND3P1, RBMY2FP, RP11-314N13.10, AL353662.1, RP4-631H13.6, FTLP10, RP11-182I10.1,
AMT, CTB-20D2.1, FAM228A, PLSCR2, FOXI3, SLC18A1, VRTN, NUBP1, RP11-383J24.2, AC107081.1, GDPD4, TPM4P1, AL355480.2, CLDN20, OR10AE1P, MAPK6P3, HNRNPA1P3, RPL7AP10, CTHRC1P1, RP11-29H23.5, SMTNL1, HSF5, CRYGS, GPR25, COX7CP1,
AL645728.1, OR7E128P, RP11-545M17.2, BCLAF1P2, AMD1P4, ZG16, CTD-3116E22.6, AKR1D1, RP11-712B9.6, BCL2L12, RP1-37M3.8, ZNF92, RP11-253I19.4, NDUFB5P1, SRSF12, RPL12P18, RP11-423E7.1, ZBTB21, TRAJ8, MTCO2P2, RP13-130D24.1, CTC-308K20.4, RP11-1109M24.14, MYL7, ZNF365,
FAM9B, RPL35P2, RPS15AP10, AKR1B10P2, CDH10, RP11-420K14.3, CLEC9A, TMED11P, ASLP1, SAXO4, TMPPE, PAIP1P1, AC073657.1, RP11-322D14.1, ZNF416, RUBCN, FRMD7, ZIK1P1, CEP192, IGKV3D-20, HNRNPA3P15, RP11-267N12.2, RP11-406H23.5, AC079248.1, TDRD12,
PABPC1L2A, ATP5MGL, RP5-837O21.2, RP11-386I23.1, ASB14, CADM4, RP3-453I5.2, RP11-668G10.2, RP11-15P13.1, P2RX3, SKIC2, ECT2L, RP11-692M12.5, CTD-2262B20.1, RPL7P41, DNAI3, OR7A17, AL356289.1, AK3P3, NSRP1P1, RP11-438J1.1, TRAJ10, FITM1, SLC22A9, AL596220.1,
RP11-333E13.2, FAM197Y2, RP11-401N16.2, CHRNB1, AC008746.5, RP4-604A21.1, AGGF1P8, PPP1R13B, CHRNB3, OFCC1, RP11-368M16.3, RP1-272E8.1, RAB7B, CTC-435M10.3, ZNF681, DCT, PANO1, KDM7A, GH1, GJB2, CTA-276O3.4, TM4SF20, GIT1, ZSCAN10, RP11-807C20.2,
CDC42P4, CARINH, CNBD2, RP11-457M11.6, IGKV1D-27, AC008522.1, MEGF11, RP11-266I3.1, AL022397.1, RHOT1, PRSS40A, AMBN, SLC60A1, SETP6, DPPA3, NFKB1, PNPLA5, IGSF9B, TLK1, ZNF562, AC005752.10, CTC-454I21.3, RP11-483G21.3, ZNF180, INSL3,
STK31, C10orf95, RP3-468K18.6, HMGB1P14, BBIP1, MTATP8P2, AF111168.1, ACRBP, SLC5A5, RP11-597D13.7, RLIMP1, CD84, KRT8P46, MKRN2, TMEM179B, ATP8B3, ZCCHC7, MAGEA10, EIF4A2P2, HMGN1P3, RP11-201O14.2, FAM193A, TNFAIP6, ZNF815P, RP5-1000K24.2
